Organism: Drosophila melanogaster
Source: TFLink, small- and large-scale evidence

Targets (60):
shop, CIA30, CG15356-RA, mts, CG1907, rdgB, CG7943, CG11857, CG8892, rho-7, Treh, Chro, POSH, CG3698, Ssl1, CG15362, RpL32, RpS3A, lama, neur, Boot, sgg, koko, cu, Ugalt,
Zn72D, CG31232, MetRS, CG10527, osp, CG10602, Patsas, E(z), coro, Rack1, eIF2Bbeta, ThrRS, Hex-A, Taf4, CG34126, tzn, Sk2, Arl4, CG8298, CG5611, Gapdh2, htk, CG15356, CG10147, CG34126-RB,
Ns2, brk, Mtl, Rme-8-RA, Wdr37, Bulli, Toll-7, ph-p, Rdh, Rme-8

Transcription factor: CG6913 (48 related 3)
